Disease: Tay-Sachs disease
Species: Homo sapiens
Database: Rat Genome Database disease ontology annotations
Description: A GM2 gangliosidosis that is characterized onset in infancy of developmental retardation, followed by paralysis, dementia and blindness, with death in the second or third year of life and has material basis in homozygous or compound heterozygous mutation in the alpha subunit of the hexosaminidase A gene (HEXA) on chromosome 15q23.
Identifier: DOID:3320
Synonyms: amaurotic familial idiocy; B variant GM2 gangliosidosis; deficiency disease hexosaminidase A; Gangliosidosis G(M2), Type I; Gangliosidosis, GM2, type I (B variant); GM2-GANGLIOSIDE ACCUMULATION
Parent terms: is a GM2 gangliosidosis
Child terms with annotated genes: GM2 gangliosidosis, AB variant (1); Gm2-Gangliosidosis, Variant B1 (1)
Evidence codes: EXP inferred from experiment; IAGP association of genotype and phenotype; ISO sequence orthology; ISS sequence or structural similarity

Genes annotated directly (2):
- GM2A (ganglioside GM2 activator): IAGP from ClinVar PMID:10364519
- HEXA (hexosaminidase subunit alpha): EXP from CTD PMID:11392526; IAGP from ClinVar; IAGP from OMIM; 63 more
